Set: Lambert Eaton myasthenic syndrome
Species: Homo sapiens
Database: Enrichr library Rare Diseases GeneRIF ARCHS4 Predictions
Set type: genes associated with a disease
Resource: https://www.ncbi.nlm.nih.gov/gene/about-generif

Genes (200):
ABR, ABTB2, ACOD1, ADGRE2, ADORA2A, ADPRH, AMPD3, APOL6, ARHGAP31, ARHGEF10L, ARHGEF11, ARHGEF2, ARSA, ATN1, BCL3, C1QA, C1QC, CASP5, CCL3, CCL3L3, CCR5, CCRL2, CD163, CD274, CD4,
CD40, CD68, CD74, CD80, CD86, CFLAR, CH507-9B2.1, CHMP4B, CIC, CLCF1, CLIP2, CTSZ, CXCL3, DHX58, DOT1L, DRAM1, DUSP2, DUSP5, EBI3, EHD1, EMILIN2, EPSTI1, FCGRT, FFAR3, FMNL3,
FOLR2, GAA, GADD45B, GAK, GNAI2, GPR132, GPR84, GRAMD1A, GRINA, GRN, HCK, HELZ2, HLA-A, HLA-DMA, HLA-DMB, HLA-DOA, HLA-DPA1, HLA-DPB1, HLA-DQA1, HLA-DRA, HLA-DRB1, ICAM1, IER3, IFI35, IFIH1,
IFIT3, IL10RA, IL15RA, IL1B, IL1RN, IL27, IRF1, IRF5, IRF7, IRF9, ISG15, ISG20, KDM4B, KMO, KYNU, LACTB, LENG8, LGALS9, LGMN, LILRB1, LILRB2, LILRB4, LILRB5, LRP1, LTBP3,
MAN2B1, MAN2C1, MAP3K8, MAPKAPK2, METRNL, MGAT1, MGRN1, MLLT6, MMP19, MSC, MVP, MX1, MX2, MYO9B, NCOR2, NEURL3, NFKB1, NFKB2, NFKBIE, NINJ1, NIPAL4, OAS1, OAS2, OASL, OGFR,
OSCAR, PARP10, PFKFB3, PHLDB1, PIK3R5, PIK3R6, PILRA, PIM3, PIP5K1C, PKD1, PLAUR, PLEKHM2, PLEKHO1, PLXNA3, PML, PPP1R12C, PSAP, PTGIR, PTGS2, PTPN1, PTX3, RAB7B, RALGDS, RAPGEF1, RASL11A,
RELB, RFTN1, RGL1, RHBDF2, RILPL2, RNF19B, SBNO2, SERPINB2, SGPP2, SIGLEC1, SIRPA, SLAMF1, SLAMF7, SLC15A3, SLC2A6, SLC43A2, SOCS1, SOCS3, SOD2, SPHK1, SPSB1, SQOR, SRC, STAB1, STAT6,
STX11, TAP1, TCIRG1, TFEB, TICAM1, TMEM106A, TMEM127, TNFAIP2, TNFAIP8, TNFRSF14, TNFRSF1B, TNFSF9, TNIP1, TNIP3, TNRC18, TRAF1, TRIP10, TYMP, UNC93B1, XXBAC-BPG246D15.9, ZC3H12A, ZFYVE26, ZMIZ2, ZNFX1, ZSWIM8
